Organism: Rattus norvegicus
Source: miEAA, miRWalk GO mature

microRNAs (16):
- rno-miR-1-3p
- rno-miR-125a-5p
- rno-miR-132-3p
- rno-miR-15a-5p
- rno-miR-15b-5p
- rno-miR-16-5p
- rno-miR-206-3p
- rno-miR-208a-3p
- rno-miR-21-5p
- rno-miR-290
- rno-miR-292-5p
- rno-miR-320-3p
- rno-miR-322-5p
- rno-miR-338-3p
- rno-miR-494-3p
- rno-miR-664-3p

microRNA set: GO0010033 response to organic substance
